# Waardenburg syndrome type 4C

Organism: Homo sapiens
Source: Rat Genome Database disease ontology annotations
Evidence codes: EXP inferred from experiment; IAGP association of genotype and phenotype; ISS sequence or structural similarity

A Waardenburg syndrome characterized by pigmentary abnormalities of the hair, skin, and eyes, congenital sensorineural hearing loss, and Hirschsprung disease that has material basis in heterozygous mutation in the SOX10 gene on chromosome 22q13.

Genes annotated directly (1):
- SOX10 (SRY-box transcription factor 10): EXP from CTD; IAGP from OMIM; ISS from MouseDO

Identifier: DOID:0110955
Synonyms: Waardenburg syndrome type IVC; WAARDENBURG SYNDROME WITH HIRSCHSPRUNG DISEASE, TYPE 4C; Waardenburg Syndrome With Hirschsprung Disease, Type 4c Waardenburg Syndrome, Type Ivc; WS4C
Parent terms: is a Waardenburg Syndrome Type 4
